Gene set: PON2
Species: Homo sapiens
Database: Harmonizome dataset Pathway Commons Protein-Protein Interactions
Description: paraoxonase 2. This gene encodes a member of the paraoxonase gene family, which includes three known members located adjacent to each other on the long arm of chromosome 7. The encoded protein is ubiquitously expressed in human tissues, membrane-bound, and may act as a cellular antioxidant, protecting cells from oxidative stress. Hydrolytic activity against acylhomoserine lactones, important bacterial quorum-sensing mediators, suggests the encoded protein may also play a role in defense responses to pathogenic bacteria. Mutations in this gene may be associated with vascular disease and a number of quantitative phenotypes related to diabetes. Alternatively spliced transcript variants encoding different isoforms have been described. [provided by RefSeq, Jul 2008] (NCBI Entrez Gene Database, 5445)
Link: http://www.ncbi.nlm.nih.gov/gene/5445
Set type: interacting protein
Association: protein-protein associations from low-throughput or high-throughput protein-protein interaction data
Measurement: association by data aggregation

Genes (68):
PSMB6, SEL1L, ACTBL2, MRPS22, P4HA2, HLA-A, LRPPRC, PIK3R1, HTR2A, MRPS25, TUFM, HNRNPA2B1, EGFR, HYOU1, PSMD11, PIK3R2, COX4I1, P4HB, CKAP4, CDC37, SDF2, SHC1, PRKCSH, STOM, SUN1,
MRPS34, HNRNPAB, GRB2, GANAB, VDAC1, PSMA1, LMAN1, FBXO6, APP, ADRB2, ERBB3, SDF4, FLOT1, HSP90AA1, CALR, UBC, DSC3, PIK3R3, PSMD7, SDF2L1, MRPS26, POTEKP, CANX, MRPS27, RHOA,
MRPS17, PIK3CA, FUT8, MRPS18B, CUL3, TCF3, HSP90AB1, HSPA5, RAP1A, RUVBL2, DNAJB11, VDAC2, NEDD8, PIK3CB, ITM2B, HLA-B, ERLEC1, HLA-C
